Organism: Danio rerio
Source: Gene Ontology annotations
Aspect: molecular function
Evidence codes: IBA biological aspect of ancestor; IEA electronic annotation

Genes annotated directly (1):
- l2hgdh: enables, IEA; IBA

GO term: (S)-2-hydroxyglutarate dehydrogenase activity
Catalysis of the reaction: (S)-2-hydroxyglutarate + acceptor = 2-oxoglutarate + reduced acceptor.
Identifier: GO:0047545
Parent terms: is a oxidoreductase activity, acting on CH-OH group of donors
